Relations of Homo sapiens GABRD in curated interaction databases, through Pathway Commons

GABRD interacts with ATF6 (IntAct/BioGRID) [PMID 28514442, 33961781]; ATG9A (IntAct/BioGRID) [PMID 28514442, 33961781]; BRI3BP (BioGRID) [PMID 33961781]; CCPG1 (IntAct/BioGRID) [PMID 28514442, 33961781]; CCR8 (IntAct/BioGRID) [PMID 28298427]; DNAJB9 (IntAct/BioGRID) [PMID 28514442, 33961781]; DNAJC18 (IntAct/BioGRID) [PMID 28514442, 33961781]; ETS2 (IntAct) [PMID 35914814]; FUT8 (IntAct/BioGRID) [PMID 28514442, 33961781]; GET4 (BioGRID) [PMID 33961781]; MDFI (IntAct/BioGRID) [PMID 32296183]; NOTCH2NLA (IntAct/BioGRID) [PMID 25416956]; ORM1 (BioGRID) [PMID 33961781]; RAB13 (IntAct/BioGRID) [PMID 30021884]; RNF115 (IntAct/BioGRID) [PMID 28514442, 33961781]; SIDT2 (IntAct/BioGRID) [PMID 28514442, 33961781]; ST7L (IntAct/BioGRID) [PMID 28514442]; TMEM131 (IntAct/BioGRID) [PMID 28514442, 33961781]; TMEM201 (BioGRID) [PMID 33961781]; TTC17 (IntAct/BioGRID) [PMID 28514442, 33961781]; TUSC3 (IntAct/BioGRID) [PMID 28514442, 33961781]; UBAC2 (BioGRID) [PMID 33961781]; UBQLN1 (IntAct/BioGRID/HPRD) [PMID 16189514, 25416956]; UBQLN4 (IntAct/BioGRID/HPRD) [PMID 16713569].
GABRD is in a complex with GABRA1 (CORUM) [PMID 27493204]; GABRA4 (IntAct) [PMID 14681455, 18790874, 35355020]; GABRA6 (IntAct) [PMID 14681455, 18790874, 19765192, 28528665]; GABRB2 (IntAct/CORUM) [PMID 14681455, 18790874, 27493204, 28528665]; GABRB3 (IntAct) [PMID 14681455, 18790874, 19765192, 35355020].